# MP_DECREASED_SKELETAL_MUSCLE_CELL_GLUCOSE_UPTAKE

Organism: Mus musculus
Source: MSigDB 2026.2.Mm, Mammalian Phenotype Ontology

reduced ability of any skeletal muscle cells to take in glucose

Members (22):
Akt2 Ank2 Arfgef3 C2cd5 Cd36 Ceacam2 Cebpa Col5a3 Cpt1c Enho Foxk2 Ins2 Lipe Pparg Ppp1r3a Ppp1r3c Prkaa1 Prkaa2 Prkab2 Rtn2 Slc2a4 Tbc1d4

Exact source: MP:0031618
